Set: PMC6529937-Table 1.xlsx-IRF1 Dependent Downregulated-Gene IRF1
Species: Homo sapiens
Database: Enrichr library Rummagene transcription factors
Study: PMC6529937
Set type: gene sets mined from supplementary tables of open-access papers
Resource: https://rummagene.com/

Genes (274):
ACOT11, ACP5, ADAM8, ADAMTS2, ADAP1, ADGRG1, ADM2, AEBP1, AFAP1L2, AKNA, ALDH1L2, ALDH5A1, ALX1, ANKRD65, ANO9, ANXA8, ANXA8L1, AP1M2, APOBEC3B, APOBEC3D, APOBEC3F, APOBEC3G, APOBEC3H, APOE, APOL1,
APOL2, APOL3, APOL4, APOL6, ARHGAP22, ARHGEF3, ARHGEF4, ARRDC4, ASNS, ASS1, B3GALNT1, BCAT1, BEX1, BEX2, BNC1, BST2, C1S, C4A, C4B, C4B_2, CAMK2B, CCDC8, CCND2, CD74, CD82,
CDC42EP5, CDC50B, CDH13, CELSR1, CERS6, CFAP251, CFAP263, CHI3L1, CHST10, CLCA2, CLDN4, CLGN, COL6A2, COL7A1, CPVL, CRYBG3, CST6, CSTA, CTH, CTSO, CYP1A1, DDO, DDR2, DDX60, DENND2D,
DHRS3, DLL1, DNAH14, DNAJC12, DSC2, DSC3, DSG3, DUOX1, DUSP9, EFS, EGR1, EIF1AX, EIF1AY, ELAPOR2, ELAVL2, ELMO3, EMB, EPCAM, EPHA1, EPHX2, ERFE, ESPN, FAM149A, FAM167A, FAM171A1,
FAM171B, FAT2, FCHO1, FERMT1, FEZ1, FGF21, FHIT, FIBIN, FXYD3, FZD6, G0S2, GALNT3, GALNT6, GAREM2, GASK1B, GDF15, GGT6, GHR, GJB3, GLDC, GLT8D2, GPR87, GSPT2, HERC6, HOMER1,
HOMER2, ICA1, IFFO1, IFI27, IFI27L1, IFI27L2, IL1A, IL20RB, INHBE, INPP5D, JHY, KCNG1, KCTD15, KDM5D, KRT16, KRT5, KRT6A, KRT6B, KRT6C, LAMB3, LAMC2, LARGE2, MACROH2A2, MAP7, MAPK13,
MARVELD3, MDFI, MFAP2, MGMT, MOXD1, MPZL2, MRAP2, MRAS, MX1, MX2, MYO1D, NFE2L3, NGF, NIBAN1, NIPAL2, NME5, NRG1, NTF4, NUPR1, OAS2, PARP8, PARVB, PCBP3, PCDH1, PCDHAC2,
PCDHB2, PCDHB5, PDE9A, PDZK1IP1, PENK, PKIA, PKP1, PLA2G4A, PLAC1, PLBD1, PLCH2, PLEKHG6, POPDC1, PRKCQ, PROM2, PRRG4, PRSS8, PSD4, PTER, RAB38, RAB7B, RARRES2, RASIP1, RASSF9, RCOR2,
RETREG1, RGS2, RGS7, RIBC2, RNASEL, ROR2, S100A14, S100A9, SAA1, SAA2, SACK1F, SAMD9L, SCIN, SEMA4A, SERF1A, SERF1B, SERPINA1, SERPINA3, SERPINB5, SERPINF1, SFMBT2, SH3BGRL2, SH3PXD2A, SH3RF2, SH3YL1,
SIMC1, SLAIN1, SLC1A3, SLC2A9, SLC37A2, SLC7A8, SMCO4, SNAI2, SNCG, SNX10, SPATA18, SPATA6, SRSF12, ST14, STEAP1, STEAP1B, STEAP2, SUGCT, SVIP, SYK, SYT8, SYTL1, TC2N, TCEAL7, THNSL2,
TIMP3, TLR2, TLR3, TMC4, TMC6, TMEM117, TMEM40, TNFAIP3, TPD52L1, TRAM1L1, TRIB3, TXNIP, U2AF1, UCN2, UGT1A6, UGT3A1, UGT3A2, UNC5B, VGLL1, WDR17, WNT10A, XAF1, ZC4H2, ZDBF2
